Organism: Homo sapiens
Source: ChEA3 tissue library, all tissues
Content: genes co-expressed with the factor in samples of this tissue

Co-expressed genes (300):
PDHA1P1, KL, RP11-258C19.4, RP11-278L15.6, KNCN, CIMIP6, DAB1, CDH7, OCRL, ZNF253, CIART, LIX1, KLHL28, SBNO1, AL022397.1, ARRDC3, ZIC2, SLC17A2, CNTNAP2, RP11-573M3.3, CH17-140K24.8, PTBP2, ZNF286A, DMAC1P1, NOL4L,
NBEA, DUSP19, CBR4, SUGT1, NREP, RPGRIP1L, NFIB, DAAM1, KRR1P1, ZBTB26, PDS5B, ATAT1, SCAPER, ZNF124, MAP1B, SLITRK1, GSTA4, ALKBH1, PCDHB18P, AC010646.3, LIN7C, ZNF300, LRRC1, LCOR, DPYSL2,
ADAM5, TTC3, RPL18P10, KMT2E, AKAP5, TRIM59, ZDHHC15, ZNF44, RCHY1, SRMP2, JAM2, WNK3, FAM117B, CALM2, NDUFAB1P1, CHORDC1, GAPDHP66, RP11-488L18.6, PPP1R9A, LRRC49, MTF2, MAPK10, C12orf76, SRGAP2B, SLC24A2,
CFAP20, ZNF737, BMP3, RP11-33B1.1, MARCHF6, MYT1L, MORN4, AC068657.2, ZSCAN31, MRPL42, MAPK1IP1L, RBBP5, RP11-211A18.2, RP11-212F11.1, RO60, VPS13B, ZNF808, RSPRY1, DYNLT3, RP11-154P18.2, SLC25A14, BCL11A, CDC42BPA, ARID2, SSBP2,
EFNA5, HMGB1P47, ZNF568, PHKB, NUDT3, PAPSS1, FAM76A, LCLAT1, RUNX1T1, BRAP, DUSP16, ZFP1, THUMPD1, KCNV1, ZNF585A, SKP1, ARMCX5, NUP62CL, CDRT15P14, CSRP2, AL365202.1, MLLT11, ZNF433, SRGAP2C, TUB,
IP6K2, GGNBP1, BLCAP, CBX5, RP11-545E8.1, PARP2, ZNF823, AMPH, TUBA1A, RP11-521C10.1, SLC16A14, ZNF699, LRRC37A14P, ORC3, SSR1, SHTN1, MAK, TPCN2, PPIP5K2, RP11-177C12.1, PAFAH1B2, ZNF233, RTN1, RP11-5A11.1, FAM234B,
RP11-646I6.3, CTD-3105H18.18, ZNF441, VN2R19P, ADD2, CNTN1, CXADR, AGO1, RP11-157L3.11, ELMO2P1, RBBP4, FOXP2, PABPC1P11, IFIT5, ZNF292, TRAPPC2, TP53BP1, RPL12P20, ZNF620, PDE1A, LRRTM4, VBP1, EFR3B, PCDHB16, AP000654.5,
FAM217B, MMS22L, ZNF43, CCDC90B, MPPED1, DNAJC16, TRAPPC13, CRMP1, FAM110B, PLEKHA5, FKBP1B, EIF4E, ZNF569, PDE6A, ATAD1, ALG9, CEP97, SRSF12, SRP9, GRIP1, ZNF714, SPACA7, H3-3B, ZNF724, SEMA5A,
ABC14-864958H18.2, C18orf32, FSD1L, YWHAQ, HSF2, GLYATL1P2, GALNT13, TAF7, TMED4, WNT8B, LYSMD1, RP11-574K11.27, PAPOLG, PHACTR3, ZNF354C, MARK1, RP11-345K20.2, ZNF891, NAP1L3, BCOR, SUCLA2, RP1-76C18.1, VPS50, HIRIP3, MAP2,
MKRN2OS, WDR19, RP11-203I2.2, KIF21A, KRT18P12, C5orf22, DCUN1D4, ZNF326, PER2, CCDC126, PHTF1, DACH1, ASXL3, PLCH1, RP4-800M22.4, DYNAP, RP11-453N18.1, SNX6P1, ZFP14, TASP1, RP11-409K15.1, NOL4, RPL7P17, ZNF471, ZNF660,
FNBP1L, GDAP1, DHX36, RP1-27O5.3, MRPS31P5, CBY3, IFIT6P, TMEM67, MED21, COPS4, BP-21201H5.1, RBSN, COQ5, LINC02898, RP4-673D20.3, TMEM209, LDHAP4, TSPYL5, DZANK1, RP4-635E18.9, ZNF460, USP22, TRO, ETNK1, DNAH10OS,
RANBP17, SENP1, PLCXD2, ING3, RP5-1021I20.4, LRCH2, SKIDA1, ANKRD18A, ZFR, MORF4L1, DZIP1, GRM6, ZNF382, SANBR, SPDYE11, RP11-16E23.4, ENAH, PIAS2, SMAD5, C9orf72, SOX5, CDH6, ACTL6B, FBXO21, ENPP2

Transcription factor: ZNF709 (zinc finger protein 709)
